hsa-miR-4444
Homo sapiens, Harmonizome dataset TargetScan Predicted Nonconserved microRNA Targets

Link: http://www.targetscan.org/cgi-bin/targetscan/vert_70/targetscan.cgi?mirg=hsa-miR-4444
Set type: microRNA
Association: target gene-microRNA associations predicted using nonconserved miRNA seed sequences
Measurement: association by computational motif search

Genes (63):
ANKRD55 C6orf58 CBX8 ACAD11 E2F1 QKI HNMT POLR2J TREM1 IMP3 SLC12A3 ZDHHC2 AKT3 FAM76B STC2 GSC SLC15A1 AGRP ZBTB26 LRATD1 BCLAF3 OSBPL2 MFF SPOCK1 VAV2
FEN1 YWHAB BTBD19 VPS26A RLF DRP2 MRPL15 ENPP4 SERAC1 MRPL22 ADRB1 SAMTOR PIK3R4 EPHA7 GRHL1 TLCD5 PPIG UNC5CL RELCH ZNF614 RASSF9 SETBP1 PHKA1 OSBPL11 PHF21B
TFAP2B ABCC5 ALDH2 KCNH2 EFHD2 CACNG8 HIPK2 SOX21 NFKB1 TENT4A SLC18B1 IL6ST ZCCHC14
